Organism: Xenopus laevis
Source: Alliance of Genome Resources disease annotations
Evidence codes: IEA electronic annotation

Associated genes (1):
- armc2.L (armadillo repeat containing 2 L homeolog): implicated via orthology, IEA based on ARMC2 (Hsa)

Disease: spermatogenic failure 38
A spermatogenic failure characterized by multiple morphologic abnormalities of the flagella resulting in infertility and asthenoteratozoospermia that has material basis in homozygous or compound heterozygous mutation in the ARMC2 gene on chromosome 6q21.
Identifier: DOID:0111919
Synonyms: ARMC2-RELATED DISORDER; SPGF38
Parent terms: is a autosomal recessive disease; is a spermatogenic failure
